microRNA set: GO0070507 regulation of microtubule cytoskeleton organization
Species: Homo sapiens
Database: miEAA, miRWalk GO mature

microRNAs (19):
- hsa-miR-320a-3p
- hsa-miR-335-5p
- hsa-mir-877
- hsa-miR-181a-5p
- hsa-miR-10b-5p
- hsa-miR-128-3p
- hsa-miR-197-3p
- hsa-miR-615-3p
- hsa-miR-15a-5p
- hsa-miR-26b-5p
- hsa-miR-181b-5p
- hsa-miR-103a-3p
- hsa-miR-92a-3p
- hsa-miR-196b-5p
- hsa-miR-99b-5p
- hsa-miR-182-5p
- hsa-miR-16-5p
- hsa-miR-186-5p
- hsa-miR-132-3p
